Organism: Homo sapiens
Source: Harmonizome dataset GO Biological Process Annotations 2023
Set type: biological process
Association: gene-biological process associations from curated gene annotations
Measurement: association by literature curation

Genes (17):
HACL1, LONP2, PEX1, PEX10, PEX12, PEX14, PEX16, PEX19, PEX2, PEX26, PEX3, PEX5, PEX6, PEX7, RAB8B, TRIM37, ZFAND6

Set: protein targeting to peroxisome
The process of directing proteins towards the peroxisome, usually using signals contained within the protein. (Gene Ontology, GO_0006625)
Link: http://amigo.geneontology.org/amigo/term/GO_0006625
